Structure: adult DL2 lineage clone
Species: Drosophila melanogaster
Database: Alliance of Genome Resources curated wild-type expression
Description: A clone of neurons in the adult brain, all of which develop from neuroblast CP3.
Identifier: FBbt:00050084
Synonyms: adult CP3 lineage clone; adult DL2 lineage clone; clonal unit DL2
Parent terms: is a neuroblast lineage clone; is a anterior ectoderm derivative; part of adult
Child terms with annotated genes: adult DL2 lineage neuron (6)

Genes expressed here (3):
- dsx (doublesex): (adult stage, in situ reporter) PMID:27618265
- fru (fruitless): (adult stage, in situ reporter) PMID:27618265
- ple (pale): (adult stage, in situ reporter) PMID:27618265

Further genes annotated to more specific terms (4):
5-HT1B, Ddc, IP3K2, kra
